# PMC5559791-12864 2017 4035 MOESM7 ESM.xlsx-Upstream Regulators 58 DE genes-Additional File 7 58 AR-DE Upstream Regulators Revealed From RNAseq Analysis Of Abdominal Fat AbFAT In HG-LG Cockerels 7 Wk AR

Organism: Homo sapiens
Source: Enrichr library Rummagene transcription factors
Set type: gene sets mined from supplementary tables of open-access papers
Resource: https://rummagene.com/

Genes (58):
KMT2A IRF7 TOP2A GRHL2 SPI1 FOS LPIN1 IRF1 XBP1 FOXO1 WT1 NR2F1 MSC HNF1B ESR1 VDR STAT5B PITX2 PGR SNAI1 CEBPA KLF9 HIPK2 SREBF2 KLF13
CSF1R CITED2 SREBF1 ZEB2 RBM14 DEK RUNX2 RBM14-RBM4 SOX9 FOSL2 CALR HTT PPARGC1B WWC1 LOXL2 IKZF1 TWIST2 PPARG GLI2 STAT5A NFKB2 NR2C2 NKX2-1 IRF5 CEBPB
BARX2 CCND1 NCOA4 NFATC1 KLF5 IRF8 AR MRTFB

Study: PMC5559791
